Dermal eccrine cylindroma
Homo sapiens, Enrichr library Rare Diseases AutoRIF Gene Lists

Set type: genes associated with a disease
Resource: https://amp.pharm.mssm.edu/geneshot/

Genes (71):
- SMAD3 (SMAD family member 3)
- CD14 (CD14 molecule)
- MAL (mal, T cell differentiation protein (MAL blood group))
- TP53 (tumor protein p53)
- RACK1 (receptor for activated C kinase 1)
- NUCLEOLIN (nucleolin multifunctional protein)
- GAN (gigaxonin)
- CD4 (CD4 molecule)
- AIM2 (absent in melanoma 2)
- KRT20 (keratin 20)
- CD34 (CD34 molecule)
- TES (testin LIM domain protein)
- DAP (death associated protein)
- TIRAP (TIR domain containing adaptor protein)
- TRAF2 (TNF receptor associated factor 2)
- SMARCA2 (SWI/SNF related BAF chromatin remodeling complex subunit ATPase 2)
- RHO (rhodopsin)
- IKBKE (inhibitor of nuclear factor kappa B kinase subunit epsilon)
- FOXP3 (forkhead box P3)
- BAD (BCL2 associated agonist of cell death)
- IDE (insulin degrading enzyme)
- IL9 (interleukin 9)
- IKBKG (inhibitor of nuclear factor kappa B kinase regulatory subunit gamma)
- SMARCE1 (SWI/SNF related BAF chromatin remodeling complex subunit E1)
- TNF (tumor necrosis factor)
- SMARCA4 (SWI/SNF related BAF chromatin remodeling complex subunit ATPase 4)
- ANG (angiogenin)
- GBP5 (guanylate binding protein 5)
- CBLIF (cobalamin binding intrinsic factor)
- TPM3 (tropomyosin 3)
- HIF1A (hypoxia inducible factor 1 subunit alpha)
- DDX41 (DEAD-box helicase 41)
- CTNNB1 (catenin beta 1)
- MAP2K7 (mitogen-activated protein kinase kinase 7)
- PDC (phosducin)
- MTOR (mechanistic target of rapamycin kinase)
- SMAD7 (SMAD family member 7)
- TRAF6 (TNF receptor associated factor 6)
- SMAD4 (SMAD family member 4)
- TNFSF11 (TNF superfamily member 11)
- MAVS (mitochondrial antiviral signaling protein)
- WNT3 (Wnt family member 3)
- IKBKB (inhibitor of nuclear factor kappa B kinase subunit beta)
- GNE (glucosamine (UDP-N-acetyl)-2-epimerase/N-acetylmannosamine kinase)
- SIGIRR (single Ig and TIR domain containing)
- TBK1 (TANK binding kinase 1)
- IFI16 (interferon gamma inducible protein 16)
- CEP350 (centrosomal protein 350)
- IL2RA (interleukin 2 receptor subunit alpha)
- AURKB (aurora kinase B)
- MYB (MYB proto-oncogene, transcription factor)
- MYD88 (MYD88 innate immune signal transduction adaptor)
- RAG1 (recombination activating 1)
- CYLD (CYLD lysine 63 deubiquitinase)
- TANK (TRAF family member associated NFKB activator)
- NFIB (nuclear factor I B)
- BNIP3 (BCL2 interacting protein 3)
- EDAR (ectodysplasin A receptor)
- TRAC (T cell receptor alpha constant)
- CHUK (component of inhibitor of nuclear factor kappa B kinase complex)
- CD40 (CD40 molecule)
- REN (renin)
- IL6 (interleukin 6)
- PLAG1 (PLAG1 zinc finger)
- BOLL (boule RNA binding protein)
- IFNG (interferon gamma)
- ULK1 (unc-51 like autophagy activating kinase 1)
- LBP (lipopolysaccharide binding protein)
- CD44 (CD44 molecule (IN blood group))
- AIDA (axin interactor, dorsalization associated)
- EDA2R (ectodysplasin A2 receptor)
